Regulator (lncRNA or gene): PCDH10 (protocadherin 10)
Species: Homo sapiens
Database: LncTarD

Negatively regulated targets (1):
- MALAT1 (metastasis associated lung adenocarcinoma transcript 1): Endometrial carcinoma, Wnt/beta-catenin signaling pathway(-); PMID 25085246
